Organism: Homo sapiens
Source: Harmonizome dataset HPO Gene-Disease Associations
Set type: phenotype
Association: gene-phenotype associations by mapping disease genes to disease phenotypes
Measurement: association by data aggregation

Genes (117):
BUB1 MSH6 GPIHBP1 RECQL4 IL21 AKT1 PLP1 RFXANK PDGFRL GLA PKD1 RFX5 CTNNB1 BCR PLCG2 RPS6KA3 FREM1 HPSE2 PMS2 LRBA UBR1 RPS19 MUTYH HPS1 NAA10
EPCAM MKKS OPLAH FUZ RFXAP SALL4 FERMT1 STK11 COMT SMAD4 CFTR CEP57 IRGM IGHM GP1BB AAGAB CRKL ACTG2 BAX SKIC2 SDHA TGFBR2 AXIN2 SLC9A6 COL14A1
SDHC SDHB IL10RB EP300 UFD1 TP63 ZFYVE26 COG6 NCF1 SOX10 SALL1 RAD54B CYBB TBX1 CYBA LRRFIP2 ZNF592 GATA6 HIRA PMS1 CIITA DNASE1L3 MNX1 ABCD1 PTEN
PTPN12 NCF2 DDHD2 WIPF1 MDM2 KIT NRAS LTBP4 BUB1B TFAP2A WAS KRAS TP53 MLH3 FLCN NIPBL CCBE1 CHEK2 IL10RA MCC PTPRJ VANGL1 PDGFRA PIK3CA MAPK1
ABCB1 GREM1 KIF7 LRIG2 ITGB2 RET FGFR3 GUCY2C BUB3 MSH2 FMR1 MLH1 SCN4A ARVCF BMPR1A DCC APC

Set: abnormality of the large intestine
Any abnormality of the large intestine. (Human Phenotype Ontology, HP_0002250)
Link: http://compbio.charite.de/hpoweb/showterm?id=HP:0002250
